# NFATC3 (nuclear factor of activated T cells 3)

Organism: Homo sapiens
Source: ChEA3 tissue library, cervix
Content: genes co-expressed with the factor in samples of this tissue

Co-expressed genes (300):
TPTEP1, RP11-353N4.5, RPL23AP34, RP11-143N13.4, RP11-368M16.7, RP11-179A10.3, CCDC180, OR7E140P, TRBV11-3, CH17-212P11.5, OR2A9P, ENPP7P4, PDZK1P1, RP11-50E11.2, OR51C1, CCL27, BP-2171C21.2, KCTD16, RP11-294C11.1, CLCP1, ARSLP1, RP11-119D9.4, RP11-495P10.10, RP11-84A14.6, NKAPP1,
SEMA6A, RTL1, OR5AH1P, RP11-74M13.6, RP11-77K12.5, OR10G2, AC171558.1, CLCA1, TUNAR, RP11-132M7.2, CYP4A27P, AC007237.2, PFN1P10, EEF1DP7, RP11-98L12.2, ENO4, CCDC196, SNX18P26, LILRP2, INSL6, CTD-2302A16.2, RP11-403I13.4, RP11-166N6.3, WEE2, RP11-23J9.7,
HMGN2P38, TRBV11-1, TRGV2, ANKRD20A17P, XX-CR54.1, RP11-472I20.5, CTD-2547E10.6, FAM166AP4, OR5BK1P, BLID, RP11-741G21.1, VN1R34P, GLUD1P2, RP11-403I13.9, IGKJ4, SHISA6, KRT18P60, RP13-726E6.2, CSPG4P11, PPP1R2B, CTD-2104P17.1, C1QTNF9, KCNJ10, AC007875.2, RP11-885B4.2,
TUBA3D, RPL13, OR4N3P, UBE2Q2P11, OR52H2P, SLC6A21P, PPP1R2P1, RP11-481L19.3, AL365273.1, PFN1P8, RP11-508N22.9, RP1-131F15.2, ANKRD62P1, CTC-250P20.2, RP1-172N19.1, HMGN2P35, RP11-433C9.3, NDRG2, RP11-303G3.6, CLDN34, PPP1R2P2, RP11-672F9.1, TMEM238L, OR6F1, GLUD1P6,
DLGAP2, RP13-210D15.9, RP5-1173I20.1, FXYD6-FXYD2, AC009120.3, MRPL42P4, UGT2A3, IGKJ1, GCSHP3, CYP2G1P, UBE2Q2P6, ABCB1, DEFB109B, TRBV27, PTP4A1P6, RAB6C-AS1, VSTM2A, AKAP17BP, RP11-100G15.10, RPS3AP34, RP13-210D15.4, TAS2R12P, RP11-701H24.9, RP11-574E24.3, RP11-1277A3.2,
RP5-937E21.8, AC005779.2, ANKRD20A5P, NRXN1, FAM90A12, RP11-848G14.2, HMGN2P27, SIGLEC6, CTD-2285G11.1, ANTXRLP1, ACSM5P1, ENPP7P3, RP11-113C12.4, RP11-340E6.1, DEFB109A, CLRN1, NUS1P2, MYCN, RP11-73B2.6, AC023908.1, XKR7, FAM187B2P, RP11-119J18.1, OR2A1, PFN1P4,
ZNF705A, RP11-586K12.13, REG3A, OR2A4, GPR79P, MBL3P, ACR, RSU1P3, ZNF727, VPS11, AC092835.2, RP13-228J13.10, RP11-402G3.3, CADM3, PRSS2, MUC22, IGKJ2, IDSP1, SEPTIN14P19, RP11-15B24.3, RP11-553K23.2, TRGV1, MGAM2, FAM3D, SPDYE18,
RPL13P6, RP11-96C23.11, RP11-481L19.2, RP11-1036E20.7, ACKR5, RP11-343C2.7, CTD-2313N18.7, CDR1, AC016582.2, OR5BT1P, KRTDAP, RFX4, FXYD2, RP11-474N8.9, RP11-65B7.2, AC090958.5, H3P4, CCDC179, LDC1P, CDX1, PAH, RP11-236F9.2, EDN3, STAB2, DSG1,
PNOC, AC012501.3, PRSS51, RP11-690I21.3, GXYLT1P4, KRT1, PLGLB2, RP11-294C11.9, MRPL35P3, INHCAP, RNF186, AC096579.13, ACSM4, RPL23AP51, PGAM2, ADAM20P1, HEATR4, ACOT6, SFTA2, AF011889.5, AC090954.5, BMS1P21, RP11-382B18.5, RP11-141C7.2, RP11-206L10.8,
RP4-665N4.4, DPPA2P4, AC131097.4, MYO1H, CYP4F24P, TSPEAR, CFAP47, CEACAM20, AC130709.1, CSPG4P5, AC004381.8, KRT18P12, PDZRN4, ADGRF5, PFN1P3, CCL14, NKX6-2, RP11-322N21.2, IL21, AC018735.1, PKHD1L1, ZNF705EP, CYP4A26P, MED28P7, RP11-404P21.9,
ETDB, OR52V1P, TRIM26BP, RBBP4P2, NKD1, PTPRQ, IGKJ3, TDH, ADAD2, SSPOP, RP5-1059H15.1, RP11-522B15.6, RP13-644M16.4, H3-7, ALDH3B2, FAM86HP, UBE2L4, RAB28P5, NTF3, CRNN, ZNF729, DEFB109D, OR7E101P, MIPEPP3, ADH1C,
SCGB2A2, RP11-369J21.13, RPL23AP1, RP11-1223D19.1, TBC1D26, CHST4, HMGN2P15, RP11-402G3.5, SIGLEC22P, RP11-307N16.6, RP11-454P7.3, OR51K1P, AC055876.1, GUCY2C, SPINK7, RFLNA, RAB44, RP11-401E9.3, R3HDML, GPAA1P1, AC144568.4, HCG22, SRD5A2, SYT14P1, OR4N2
